GO term: hard palate morphogenesis
Species: Mus musculus
Database: Gene Ontology annotations
Description: The developmental process by which a hard palate is generated and organized.
Identifier: GO:1905748
Synonyms: palatum durum morphogenesis
Parent terms: is a anatomical structure morphogenesis
Aspect: biological process
Evidence codes: IEA electronic annotation; ISO sequence orthology

Genes annotated directly (2):
- Neurog1 (neurogenin 1): involved in, IEA; ISO
- Tifab (TRAF-interacting protein with forkhead-associated domain, family member B): involved in, IEA; ISO
